Gene list: GOBP_DEVELOPMENTAL_PIGMENTATION
Species: Homo sapiens
Database: MSigDB 2026.2.Hs, GO biological process
Description: developmental pigmentation
Exact source: GO:0048066

Members (37):
ADAMTS20 ADAMTS9 ANKRD27 AP1G1 AP1M1 AP3D1 ATP6AP2 BLOC1S3 BLOC1S5 BLOC1S6 CD63 CITED1 DCT EDNRA EDNRB ENPP1 GPR143 HPS3 HPS4 HPS5 KIT LRMDA MEF2C MITF MREG
OCA2 OR51E2 RAB32 RAB38 SLC45A2 SYT14P1 TPCN2 TYR TYRP1 USP13 VPS33A ZEB2
